Organism: Homo sapiens
Source: Enrichr library ProteomicsDB 2020
Set type: proteins with high abundance in a cell line or tissue by mass spectrometry
Resource: https://www.proteomicsdb.org/

Genes (265):
ACAA2, ACADM, ADAT1, ADH5, ADRM1, AHDC1, AK4, AKR1A1, ALDOC, ANXA6, AP2M1, APRT, ARHGAP39, ARL6IP5, ARPC1B, ARPC4, ARPC5, ASF1B, ASH1L, ATP5IF1, ATP5PD, ATP5PF, ATP5PO, BARD1, BCOR,
BLOC1S2, BRF1, BUB3, BZW1, CAB39, CACNG6, CADM3, CAPN11, CAPRIN1, CASZ1, CBFA2T2, CD37, CD82, CDK3, CDO1, CHMP1A, CHMP2A, CLTA, CMPK1, CNDP2, CNTRL, COX17, COX5B, COX6B1, COX7A2,
CSPP1, CYBA, DARS1, DDB1, DDX6, DECR1, DEK, DLST, DNAJC8, DYNLL2, EEF1B2, EFHD2, EHD1, EIF2AK2, EIF2S2, EIF3E, EIF3F, EIF3I, EIF3K, EIF3L, EIF4A3, ELAVL1, ELOB, ENOPH1, ENSA,
ENY2, EPC1, EPRS1, ERP29, EVI5, FAAP100, FAM107B, FBXO11, FCER1G, FCER2, FCRLA, FKBP11, FKBP3, GABARAPL2, GATM, GBE1, GLRX, GM2A, GMEB1, GNL3L, GPSM3, GSPT1, GTF2IRD1, H2AX, H2BC26,
HADHA, HDAC1, HLA-DPA1, HLA-G, HM13, HNRNPA0, HNRNPDL, HNRNPR, IDH3A, IFI35, IFI44L, IGHA1, IGHV3-20, IL4I1, IMPA1, IRF4, ISG15, ITGB5, ITGB8, JCHAIN, KARS1, KDM6A, LAP3, LARP6, LATS1,
LBR, LGALS9, LMTK2, LSM6, LSM7, LYPLA1, LYST, MACROH2A1, MAD2L1, MAGT1, MAN2B1, MANSC1, MAP4, MAT2A, MCM2, MDH1, ME2, MGST3, MT-CO2, MTHFD2L, MX1, NAT10, NDEL1, NDUFA3, NDUFAB1,
NDUFB9, NHP2, NMT1, NUCLEOLIN, OAS2, OSTF1, P4HA1, PCNP, PDCD5, PDCL3, PFDN1, PFDN6, PHF12, PHF21A, PHKA1, PLCG2, PLCH1, PLXNA2, PMM2, PNPT1, POLI, POLR2F, POU2AF1, PPIH, PPP1R7,
PPP2CA, PPP3R1, PPP6C, PSIP1, PSMA1, PSMA3, PSMD1, PSMD11, PSMD8, PSME2, PUF60, RAB10, RAB8A, RAB8B, RAC2, RALY, RBMX, REST, RGL2, RNASET2, RNF181, RPA1, RPL18A, RPL24, RPL28,
RPL3, RPL34, RPL37, RPL37A, RPS11, RPS24, RPS3A, RRM1, SARNP, SEC11C, SEC22B, SENP6, SH3BGRL, SHMT2, SIK2, SKP1, SNAP23, SNX14, SNX5, SPCS2, SPN, SREBF2, SRM, SRP14, SRP9,
SSR1, STARD13, STAT1, SUCLG2, SYNGR2, SYVN1, TAP2, TBX3, TCL1A, TIMM10, TMOD2, TNRC18, TNRC6C, TPCN1, TRA2A, TRERF1, TRIM25, TSPAN10, TTC21B, TUBA4A, TXN2, TXNDC5, TXNL4A, UBE2D3, UBXN4,
UFM1, UQCR10, UQCRC2, USO1, USP14, USP40, VAPA, VBP1, VDAC3, VPS29, WIPF1, YARS1, ZBTB2, ZNF438, ZNF788P

Gene set: Lymphoblastoid BTO:0000773 X126.126 HM11.GM12878
